Relations of Homo sapiens ZNF639 in curated interaction databases, through Pathway Commons

ZNF639 interacts with APTX (IntAct/BioGRID/HPRD) [PMID 16713569]; CREBBP (BioGRID/HPRD) [PMID 16051665]; CRYAA (BioGRID) [PMID 24453475]; CTNNA2 (IntAct) [PMID 16182284]; CTNNB1 (BioGRID) [PMID 33961781]; ELAVL4 (IntAct) [PMID 32814053]; ELP6 (IntAct/BioGRID) [PMID 26186194, 28514442, 33961781]; HDAC1 (IntAct/BioGRID) [PMID 28514442]; KRT33B (BioGRID) [PMID 33961781]; MBD3L1 (BioGRID) [PMID 33961781]; MCRS1 (IntAct/BioGRID) [PMID 32296183]; MPP1 (IntAct/BioGRID) [PMID 32296183]; NTAQ1 (IntAct/BioGRID) [PMID 28514442, 33961781]; PNKP (IntAct/BioGRID) [PMID 25416956, 32296183]; POC5 (IntAct) [PMID 35709258]; PRPF18 (IntAct/BioGRID) [PMID 32296183]; RASSF8 (IntAct/BioGRID) [PMID 26186194, 28514442, 33961781]; RBBP4 (BioGRID) [PMID 33961781]; RIN3 (IntAct/BioGRID) [PMID 25814554]; SNX27 (BioGRID) [PMID 34315543]; WDR48 (IntAct/BioGRID) [PMID 19615732]; ZBTB2 (IntAct/BioGRID) [PMID 32296183, 33301849, 33961781]; ZBTB24 (IntAct/BioGRID) [PMID 32296183]; ZNF250 (IntAct/BioGRID) [PMID 32296183]; ZNF792 (IntAct/BioGRID) [PMID 32296183].
ZNF639 interacts with ZNF837 (IntAct/BioGRID) [PMID 32296183].